Organism: Homo sapiens
Source: TFLink, small- and large-scale evidence (part 3 of 4)

Targets, continued:
GLIS2, DPYD, ZNF286A, NFAT5, MARVELD2, UXS1, CREBRF, SPESP1, POLH, SRSF4, LTK, PHKG2, LMNTD2, KIF15, MYBBP1A, PIR, KIF20B, SH3RF3, COQ10A, BMPER, FOXN3, GLUD1, WBP11, RTL10, PPIC,
IGLL1, GAPDH, GPN2, SPIN4, GOLT1A, RELN, RPAP1, BTK, SART3, NAGPA, FOXQ1, RNF220, ATOH8, FOXA3, SNAP25, COG1, TRAJ49, SHC1, PRKCE, GRAMD1A, ROCK1, PAK2, LSM6, NXF1, BSND,
ZFP62, MORC4, TOP2A, IL21R, L3MBTL3, SRM, ABCA13, ADAM9, HSD17B4, CWF19L2, SACK1A, HOXD10, PPP1R21, ABHD10, ACTG1, ESS2, ATP1A1, PTGR2, SLC25A22, TAX1BP1, NIPA1, ZNF329, AGFG2, NDE1, ZNF326,
KCTD10, C9orf72, CDCA3, ZNF490, JUN, SLC7A7, BTN3A2, RPL41, ITGAE, USHBP1, METTL5, TLE5, PIGY, H2AC7, DDX20, VLDLR, TARS2, COX10, TMIE, GTF2H4, SCGB3A2, TXLNG, UBE2W, SECISBP2, SHISA6,
THEM4, TEX38, SELENOI, FBXO36, TRABD, PLEKHO2, CLTA, SUGT1, ARHGAP45, ARHGAP40, CSTF1, MAP3K7, RPS20, ASNSD1, MST1R, FCHO1, EIF2AK1, MRPS28, PIAS2, NXPE3, RAET1L, TAF5, ZNF516, SGSM3, PARD3,
ZNF543, MPI, ORAI3, PPRC1, RNASEK-C17orf49, IL32, NUCB1, SREK1IP1, EEF1B2, CEP85, SLC19A2, LAMTOR1, ZNF277, SLC16A7, CCNI, LAMTOR2, ZZZ3, BSG, CA5B, MUL1, IFI30, RAB3B, ARK2N, PLD3, HNRNPK,
CEP63, ZNF554, IKBKG, HDAC9, MRPL47, MOGAT2, ATAD2B, GEMIN5, TRIP12, HTR5A, MRPS7, KIRREL1, USP25, RAB8A, NSD2, RNF115, STT3A, ESRP1, PCMTD1, FBXO44, CASP3, PNPLA6, CETN1, NADSYN1, HNRNPLL,
TSPAN2, CABLES2, RHPN2, CAMK2G, TYW2, PARP1, HNRNPR, SGPL1, GLI1, MMP16, SYS1-DBNDD2, RNF44, MAGI1, MCM2, JDP2, ZNF461, SIX2, INTS9, AOC2, RMDN2, ZNF185, HSPA14, POC1B, MOB3C, KRTDAP,
RTEL1, TAB1, KLHL18, RNF121, STKLD1, MRPL51, DPY19L1, RNF166, TANK, TRAPPC6A, TAGLN, ZNF583, SPC25, P3H4, SHROOM1, CLIP1, MZT2A, PDE7B, BLTP2, ZNF552, SLC8A2, CNOT12, CDC50A, PIGN, TMEM8B,
HADH, CHERP, PPP4R2, IL6ST, ZNF514, TSLIG3C, FADS3, SMKR1, C11orf68, RPS6KA4, TMC5, EML1, NKAP, FNIP1, DUSP3, SFT2D3, IRF2, WWOX, AGXT, DKKL1, CLCN4, TOM1L1, POMK, MEI1, CBFB,
RAD54B, PUM1, CAT, ITIH2, DYNC2H1, DOHH, NDUFAF7, ZNF441, RNF6, TRAPPC8, KISS1R, ST7, ZNF672, TGFBRAP1, BCAN, NABP1, THAP2, NUDT15, NR2C2AP, PARP16, SRPRA, CCDC192, POM121L2, SOCS3, PI4KA,
DTD1, STK4, FKBP2, RING1, GP1BB, RNF212, SLC7A11, MFAP3, UFD1, PRR22, ZNF649, RALGPS1, TPP2, ARID3A, SUPT7L, FBXO8, ZNF546, CFAP418, SPEF2, PPP1R13L, TMEM123, LSMEM2, IFT43, ATIC, USE1,
MORN5, DNAAF5, TWF2, HIPK3, SOX2, HOOK3, RAB3IL1, TJAP1, ZFP91, MOB1A, RANBP6, CDC42, RALGAPA2, UBAP2L, RERE, PLAAT4, SEC61A2, FOS, THAP10, CDCA4, GSDME, QTGAL, P2RX1, RP2, SRSF9,
EEF1AKMT3, KATNIP, ETFDH, TMEM245, ACTR6, PRRG2, KCNIP2, ITPR2, CBX3, AADAT, HEBP2, ZFYVE21, SMIM26, TM2D1, TOMM40, TANC1, XK, GTF2H3, PLOD2, GTF2H2C, EXOSC9, CALCRL, TENT4B, CHST10, LHFPL4,
FARSA, GSTO2, CFAP65, YPEL5, C1orf56, MDH2, CTDNEP1, DYNLT3, GHRL, VPS37C, ANKIB1, LDLRAP1, CNOT10, ZCWPW1, ZNF544, NTHL1, BRCA1, HIGD1A, CDCA8, YPEL1, FHL2, HPF1, GDPGP1, GPX4, OSBPL1A,
PAAT, EDEM3, ZNF416, MORN4, DNMT1, REPS1, KRT34, C20orf204, HASPIN, DAPK1, BLOC1S5-TXNDC5, SETDB2, KLHL21, SENP7, DNAJC8, NOP9, ZNF180, TNFRSF17, SURF4, POLD3, ATP6V0E1, TIPRL, DNAAF6, GORAB, SLC35F5,
RICTOR, GLS2, SERPINB1, CDK5RAP1, RAVER1, FAM221A, MRPL32, SLC66A2, WDR46, RACK1, KLHDC2, USP35, PAX5, IFI16, CNKSR3, GK, SMAD7, CTBS, ATG4A, ANXA2, F5, GOT2, REEP5, CCDC110, MRPL58,
AKAP3, ZNF396, PIGL, HDIP1, FSD1L, MBTPS2, ZNF70, ENHO, SOCS1, C2orf68, SPICE1, BEX3, PHAX, IL4I1, STK17A, ATRIP, SPRTN, SRSF6, BPTF, SYCP3, PLA2G12A, WSB1, ZNF561, INSM2, WDR35,
UBA6, C4orf36, ZNF605, RPL35A, SEC23A, SDK2, BDNF, SLC25A19, TBC1D14, BOD1L1, FDXACB1, TBCA, SMG5, KCNE2, SRSF3, PROSER3, DRG1, NT5M, ABCD1, HOXC12, ACO2, MTARC1, MICOS10-NBL1, CALB2, PGRMC2,
DEPTOR, HSPA4, PPP2R5E, DRC2, SERPINB9, FANCG, SET, ZNF346, TMEM126A, CFAP410, ZNF547, BMP4, ZNF655, GHRHR, LNX2, TMED8, MAGEB1, PSMC3IP, CGRRF1, TRIM15, TP53BP1, HAVCR2, TNFRSF1B, TRIM47, ARHGEF28,
RNASE11, SRSF7, CNNM4, TRMT6, MINDY3, CD164, SBNO1, UVRAG, IGHMBP2, SRD5A1, PPFIA4, MRPL22, MTBP, ZC3H12C, ARC, ZNF436, CDC26, NMRK1, ZNF724, BUD23, ZNF37A, PROCR, NDUFAF2, LRRK1, PURB,
ELAPOR1, CMBL, CATSPERD, LRPAP1, HNMT, ARHGEF2, CHP1, MTRES1, CORO7-PAM16, ARRB2, COPS5, EPC2, CCDC43, LRP4, RANBP17, ALOX12B, CTSC, MARCHF6, PTPN3, ABL1, APH1B, ZNF222, ZFP36, USP33, TRIP10,
MYO1C, GNB1L, CDK3, ST3GAL4, KPNA2, WARS1, TEAD2, NDUFB7, MAF1, HMCN1, ZIC1, ABHD1, IFT25, TMEM147, SHOC1, SNU13, PRH1, KNSTRN, MICB, RBMS1, UQCC4, RABIF, IP6K1, SBDS, RAB5C,
DDX50, HSP90AB1, PGAM1, ZNF254, KDM4C, UPF2, RARS1, CDC73, TIPE1, FARP1, CES3, CUEDC1, ZKSCAN7, ZMYND12, COA7, SRPK2, SLC35A2, CMAS, ARL5B, RFC1, CEP78, HAAO, PIGS, DIP2C, PPP1R42,
SECISBP2L, PRSS35, DDX51, DPY30, MRPL16, NELFCD, ZNF226, FERMT3, EMC7, ABCA5, BTG2, WASL, HNRNPUL2-BSCL2, ATRNL1, NUMA1, GABRA5, COG4, ARMC9, MBD3L1, CXCL5, SMAD2, CTNNBIP1, GNL1, RBM26, OCIAD2,
SMAP1, RAB4A, ZBTB49, C11orf71, ETFA, ZNF587B, TSC2, BOP1, ZNF512B, TMEM254, SHISA8, FOXP1, KIAA0753, SUV39H2, H2BC12, EXOSC4, KANK3, IFIT5, PROSER1, PERP, TRNP1, FOXJ3, EDN3, FGFR1OP2, TBC1D9,
SPSB3, UBQLN2, ZBTB21, PRRT1B, HNRNPU, RPL38, COTL1, MRTFB, VPS35L, ASB16, AKAP7, INO80C, FIBP, CPNE7, RPTOR, SLC31A1, GET4, LGALS1, CREM, ACOT2, PPP5D1P, EPHA6, C3orf85, RSPH4A, DGCR6L,
PRDM5, SAMD5, PPP1R9A, TRABD2A, CHLSN, GPCPD1, ZNF860, PCBD1, TMEM169, MRPL43, REXO1, GFER, GBF1, MON1B, CALR3, DMGDH, USP47, DCAF15, CATSPERE, DCUN1D3, SUMO3, TRPC4AP, TDRD9, GON4L, RAD51D,
SNX25, SYS1, PDE4A, IKBKE, ARCN1, NECTIN1, MFSD8, SLC39A7, UBA7, FCER2, ARMC6, L2HGDH, AKT1S1, OR10S1, BORCS8, ANGPTL8, BABAM1, CMC1, UNC5A, BRSK2, STIM2, CEP20, KRR1, ETHE1, ZCCHC7,
GPLD1, EFNA2, ERICH6, U2SURP, ADGRB3, SLX4, SMG7, CCDC169, BAIAP3, RBM19, GPHRB, ACBD7, SLC30A1, FRA10AC1, SETD1B, VBP1, SLC39A10, SMIM5, TMEM247, STXBP5, AKR1D1, NEK1, TK2, EIF5A, ATP9B,
PROCA1, ARF4, TFE3, ZNF133, SIN3B, CHD9, UQCC1, DNAJC13, CRK, SORD, AHSA1, SPCS2, SPP1, SAV1, SETD1A, LRRC45, WBP2, DEDD2, YME1L1, TRMT1L, KCNK15, ACTL6A, CACNA1D, AKAP10, EBAG9,
MS4A14, IKBKB, ZNF25, HSBP1, DENND2B, IRX5, YPEL3, TNFRSF10D, ASS1, KIF23, TRAJ47, ZNF681, DNAJC21, ATP4A, VPS4B, VPS28, CENPI, BBS9, HECTD3, CDKL5, CCDC126, CBX4, TKT, DPAGT1, CLP1,
EXD3, VMA12, VANGL1, DNAJC25, MT1X, FAM8A1, ARFIP1, TRNT1, GNPAT, PEX13, NHERF1, FIGNL1, KIF4A, FGR, RELT, PUM3, MCF2L2, YWHAE, FRMD4B, ZNF638, FAU, SNX11, AXIN2, CNTROB, PATZ1,
KCTD21, GCC1, ZDHHC14, ZNF574, BZW2, MKNK1, RPUSD2, FBXO25, RGS10, DHRSX, NOP53, MARVELD1, FANCM, CD48, CCNC, PEX26, MRPS10, LDAH, MAZ, CORO1B, SGMS1, CITED2, SLX4IP, WIPI1, PACS1,
CYB5R1, TMEM91, TRIM41, IQCC, TJP3, NUP205, ARFGEF2, PDZD11, CCR7, FKBP7, CA4, PLK3, C4orf46, SRA1, CCDC34, KDM4B, SAMD10, TONSL, PPP1R8, TSPAN4, LYN, HIBADH, HYAL2, SUDS3, HDGFL3,
MIXL1, RGL2, NCAPD3, MYO18A, GVQW3, TDP1, POT1, LEMD3, CDAN1, ASXL1, DOCK5, DHTKD1, GZF1, ZNF345, ATP8B3, EP300, KCNJ3, MEAF6, MT2A, KIF9, FHIP1B, ELK3, DYNLT4, STRN, ARPIN-AP3S2,
TOX2, DUSP12, TSLIG2, ZNF625, EEA1, CDC5L, GTPBP4, DXO, TSHR, ZNF362, CDKN1C, CLTB, SLC4A8, ZNF846, TGFA, ACACA, TP53, NT5DC1, MVK, ADAMTSL4, CKAP2L, DCAF7, ISX, FAHD1, FBXW4,
MAFB, ZNF788P, IQANK1, CDC27, RRAGC, E2F1, RNF20, SELENOT, POLR2K, CBX8, GNPDA2, MAPRE2, PCDH8, LRRC47, ANKS1A, DUSP7, CCDC88B, MKS1, LRRC42, UROD, CNOT11, RELL2, SKIDA1, RPS25, H2AZ2,
DIAPH3, RBM15, PI4K2B, INTS14, HSD17B11, CREBL2, ALKBH2, BICRA, ADD2, LNPK, PLSCR3, XPO1, GPI, DRC9, KLRG1, STK17B, PLAGL1, WWC1, GALNT1, ZC2HC1A, CD79B, DGLUCY, GPATCH4, ATF7IP2, CAP1,
LSM11, NADK, PRKAA1, MAN2C1, CHCHD1, PDGFRB, UNKL, LY6D, SLIT2, C7orf25, AP1B1, CACFD1, PRC1, PDCD6IP, CHURC1-FNTB, PIAS4, SYDE1, INSM1, NUP160, GALNTL6, TARS1, GTF3C3, PGF, PHOSPHO1, PTPN9,
AKR1B1, ELAVL1, SEPTIN5, FBXL14, ZNF230, FASTK, ABHD2, NIBAN1, OSBPL3, COMMD3-BMI1, PEX5, KRABD2, CDC42SE2, REM2, P2RX6, NOL12, DENND1B, PRKAB2, NSRP1, SNAP47, COQ9, CDC42EP4, ESR2, PMAIP1, PATL2,
ENDOG, AMIGO2, HCFC1R1, VPS18, KIZ, LCA5L, COPS8, ANXA9, TMEM161B, DYDC1, NAPRT, PMPCB, IFNGR1, RAB11A, SLC22A15, BRD3OS, RAC2, TRIM11, CENPV, SETD4, RUFY2, INKA2, NHP2, CASC3, CDK4,
SERPINA11, LRRC41, TTC16, MVD, ZNF12, HFE, BLOC1S5, ZNF304, MYO9A, NDST1, TRADD, NDUFAB1, C1QBP, EXOSC1, RASGRP2, KRAS, GLT8D2, ARFGAP1, ATL2, COG3, PPM1E, CBL, BORCS7, PRAG1, BUB1,
DERA, NFS1, KLHL2, FABP5, IMPA2, PKIB, CDC20, CFAP61, MAGT1, IL12B, COX14, UBE2Z, LGI4, CPNE1, AGAP1, H1-3, EPOR, DCP2, NECAP1, TMEM151A, SCCPDH, SAR1B, ZMAT1, MSANTD4, C9,
COQ3, TIGD3, CXCR3, TAF1C, SCFD2, MS4A7, INAVA, ANXA2R, FLAD1, TYMS, MTF2, EEIG1, MOB3A, RAD9A, DLL3, AKAP11, EAF1, SLC25A10, ENTR1, H1-5, MMP15, ANKRD17, SPMIP4, EZH1, FMC1,
UGP2, GPR37L1, ENDOD1, HERPUD1, FPGS, ZFP36L1, SYNDIG1, ARHGDIA, NUDT4B, GARS1, AKAP17A, HTATIP2, HOXB3, POLN, COPS3, CASKIN2, POLM, TRAF3, TRIM29, MIER2, USF3, SREK1, GPBP1L1, PHACTR4, ADRA1A,
RFX5, METTL1, MCAM, CCDC191, SPAST, FLCN, CLINT1, ZC3H7A, TNFAIP8, TNFSF9, ZBTB46, HAUS4, NVL, PRPF39, DUSP16, KBTBD6, TMED9, ZNF609, MAT2A, ENTPD4, PCDH10, ZNF44, ANAPC16, MBD4, OPN3,
NFATC1, PEG3, ZNF146, PTPN4, HLA-DRA, PPP4R1, ZFTRAF1, RNFT1, PCGF2, RPL37A, LARS2, FSAF1, FGGY, SYTL1, PDGFA, TBC1D25, ATF5, LIN7C, RCC1L, DOCK7, SLC9A8, FSTL3, CCL26, HELB, NBPF19,
SLC9B2, FAM220A, ARHGAP25, BTRC, SSTR1, NARS1, KPNA3, MAP4K1, USP8, EPOP, PSMB10, CD53, SFT2D1, SPPL3, ANKRD9, TCF25, LRRC37A3, RBKS, CLDND1, TIMM50, ATG4C, TMEM203, COQ4, SDE2, PCCB,
DENND2C, STEAP1, SCP2, PIDD1, YJU2B, TADA1, C2CD4B, SUCO, E2F7, TMEM179, SPATA12, COP1, UPF3B, ZNF117, C17orf113, AKTIP, PIGT, HELZ, TRIM45, BPNT1, ATP6V0B, MTHFD1L, PSMC2, CCDC82, CXorf58,
IREB2, H2BC4, FGD4, SLC25A27, PABIR3, XRN1, NRN1L, IBTK, PDE3A, RPP25L, DYNC2LI1, ZDHHC16, PRRT1, BHLHE41, ALDH1A2, METAP2, TACC2, TRAPPC13, MBNL2, PPARGC1B, REX1BD, SLC46A3, TOMM34, CEP41, PRDX4,
CRLS1, DRG2, FNTB, UNC13A, LGALS3BP, RTN4RL2, ZAR1L, MTERF3, HOXA11, PRKAR1A, UNC119B, LRRFIP2, PGS1, TCEA1, THAP9, PLEKHG6, SLX9, ZNF302, DNMBP, USP15, SCN9A, MXD3, SREBF2, MAP1A, DMXL1,
SPRED1, HMBOX1, YWHAQ, CTTNBP2NL, CSNK1A1, DDX31, EFCAB10, GPR21, YWHAG, KIF3A, ATAD2, KIAA2013, ZNF507, SIPA1, ATG9A, MGAT4A, KAT5, ZNF701, RPA3, H2AC4, ANKEF1, KLHL22, SEC63, PPM1G, CD24,
SS18L1, LENG8, GADD45GIP1, TOB2, FAAP100, TFB2M, FSTL1, UBB, CA13, RHOD, TMEM268, KCNQ5, MAPK6, NSMCE1, NICN1, SPTY2D1, IDUA, GPR146, RBM39, CTNNBL1, DEF6, FKBPL, F2RL3, HNRNPH1, C22orf23,
SLC35B3, RHNO1, SNAI2, PFDN5, TMEM59, DNAJC19, MON2, RTF2, SEL1L, LMNTD1, LDAF1, MAP4K2, SRFBP1, CRYL1, SCGB2B2, ZNF189, SRARP, MNT, SARDH, FARS2, RRP7A, PCDH7, PTDSS2, GOLGA4, ZNF425,
USP54, OSBPL10, CDK19, CLMB, PLGRKT, AHSG, DDX11, SLC41A1, SAXO5, TMEM177, SLC30A5, RBM38, TMEM37, PRPF6, TDRD7, PPFIA3, KCTD16, PPM1A, CTIF, FZD10, RELA, KCNS3, TAF15, VGLL3, NCOA2,
CCDC127, TMOD1, AFTPH, PTGES3, YTHDF1, TERF2IP, MECOM, PTCD1, ADGRG6, SLIRP, PAM16, CYCS, UBE2F-SCLY, MACROD1, TXNDC11, ZNF233, RIT1, SAT2, HSPA9, RTF1, RPRM, LY9, RNF207, JMJD7, H1-2,
FAM111B, CCDC117, AHCYL2, SLITRK5, THAP6, COIL, KREMEN2, ZNF669, WDR90, HIGD2A, ETV2, DLX4, SERF2, IL11RA, CHI3L2, PRKAR1B, WFIKKN1, TSNARE1, MPZL2, CREG1, PGK1, LOC112694756, TTC39C, RILP, IMPACT,
ZNF77, NCR1, ARL16, PARP9, SACK1B, CCDC91, PIGO, ZKSCAN2, CAST, CHMP7, FXYD5, SCD, LMBR1L, LARP4B, DERL3, ARMC8, LRRC59, NBPF9, NME3, NOXO1, LETMD1, CLEC16A, IPO4, SUPT3H, TIMM17B,
PDE7A, PIP4K2A, POLR1G, TALDO1, TRA2A, DTL, HDLBP, RPS6KC1, SNX4, PYGM, AEBP2, UBALD2, DCK, GLRX3, RDH14, SLC38A6, ADIPOR2, PAIP1, TBC1D19, AQP6, DBNL, PTDSS1, HNRNPA0, BCORL1, RHOQ,
ERI2, TMEM175, LSM12, TPD52, DNAJB5, HAUS8, MUC1, ZHX3, CALM1, LMTK1, EIF4A3, POLR1E, RCN1, TUBA4A, BLOC1S2, TRAP1, SUPT4H1, BCL2L12, RHAG, DAP, LARGE2, SNAPC3, DCAF16, MCEE, PJA2,
LRRC71, MANEA, OSGIN1, ACIN1, AMN1, SLC9B1, MYO1E, LRTOMT, PARP3, ARMC5, SVOP, CCSER2, LSM1, ZBTB38, MGST1, NSG2, AMPD3, SPRYD3, BCL10, PYM1, CACNB3, GLOD5, SEMA3D, CKAP5, SLC49A3,
B4GALT4, SOBP, WDR26, SLC66A1, NMU, RIPOR2, DVL3, CSNK2A2, PLCG2, HEMK2, ADK, FIZ1, MYL12A, RHBDF1, HOMER2, HRC, GNB4, EIF3I, ZDHHC23, ELF4, SLC7A3, CCNK, TRBJ2-7, SESN3, RNF130,
MPV17L, ARHGAP22, NDUFAF3, APH1A, CHPF2, HDGF, CLPX, METTL17, PSIP1, PRMT1, MRPL28, NECAP2, SLC12A8, PLCD1, ICE1, GDF11, H2AC25, HEATR5B, TIMM9, SETD2, REST, RTKN2, ZSWIM4, PMM1, UBE2S,
KCNK1, GPR157, PRR19, ACOT13, OSBPL7, TMEM186, PDIA3, PAPOLA, ANKRD36B, COL7A1, SPATC1L, ANKRD11, NDUFA13, TBC1D1, CSF3R, TUBGCP2, REPIN1, FAM78A, ELF1, CCAR2, NLRX1, WDR93, SENP2, MCM10, TSPYL1,
LMTK3, RIOX1, TOMM70, LOX, OS9, MFAP2, PIH1D1, EFHC1, SKP2, ERF, CCL20, DNAJC24, NNAT, MAP3K1, PKD2L2, CPAMD8, CEMIP2, PER2, UBA2, FAM9B, DNAL4, COMMD6, HSPA6, BARHL1, ZBTB17,
EPB41, ZNF880, ZNF586, SBNO2, FHL3, EGFL7, ALKBH8, FNBP1, KIF13B, HIPK2, KXD1, IRAK1BP1, TM7SF2, CACNA1B, SUPT16H, ZNF273, METRNL, ZNF256, ESPL1, ENTPD8, FBXO6, GATB, AP1M2, H2BC5, TRIT1,
PRELID2, ZNF623, PRR34, ACTB, AUTS2, USP13, ALKBH6, TRIM66, TOP6BL, IL10RA, SNRPA, H2BC17, SMOC1, ME2, CDCP2, PPP2R5C, TPMT, HOXB5, SIKE1, S100A6, NOL9, HSPA5, KIAA1549, CCDC186, FNIP2,
RHOBTB3, TEDC2, TET1, ARL8B, SH3BGRL, ZNF282, ZNF266, HOXD12, TRIM61, LONRF3, DMAC2, ZSCAN32, IGFBP3, SETDB1, ZBED11, CACNA1F, LHFPL2, F2R, ZNF92, CDH23, RHEBL1, KIFBP, TLR5, H2BC18, LINGO1,
IVD, RPS6KA3, SLC16A5, WDR7, RETREG1, POC1A, DHRS3, BEND3, IER5, ZBTB48, PCDHB3, MEST, ORC4, CLSTN3, ZFP69B, ATP5MF-PTCD1, ATP5F1C, TRERF1, TRAF2, ACTR2, PDCD7, VAMP4, NOP14, TSEN15, RBM5,
SH2B3, PRKN, SUMF1, RMND5B, POLG2, SELL, AURKB, IFI27L1, ANKRD39, IFIH1, TNKS, MAST2, HOXD9, EFEMP2, MCMBP, APAF1, XPNPEP3, TFR2, SH2D6, LONRF1, ACTA2, ATXN7, RPL24, BRIX1, GH1,
ZNF442, NDUFB11, PHF20L1, CRABP2, G6PC3, PITRM1, ZNF337, TRIB3, ZNF726, THSD8, TSNAX-DISC1, PEX1, CDC14A, ANAPC10, CSDE1, CNST, CILP2, YTHDF2, ATP6V0D1, ZNF563, GNL3, OXA1L, UBTF, SMG9, LMNA,
STX8, CCDC148, RPS2, AACS, RNF224, CD163L1, RABL6, TLE6, DNTTIP1, ADGRB2, SCAMP5, ATRX, GOLPH3, LIG3, CDC42SE1, APLP1, C19orf48P, TAS1R3, NKAIN1, PSMD12, DCAF5, FUNDC2, MATCAP2, HSPA8, NR1D1,
RTCA, CD2AP, NKG7, C5orf22, JRKL, ARIH2, MRPS12, B3GALT6, FBXL13, LZTS2, RMDN1, CMTM3, NUDT18, SMOX, ZFP42, SPART, SP3, ACP1, AFG3L2, PLA2G4C, RFXANK, CERS5, NABP2, PPAN, ZNF519,
UBFD1, FUT1, SF1, CABLES1, ZGRF1, DMXL2, TLR6, CELA3B, DOK7, PGAP3, TMEM127, ETV3, KCTD3, AP2M1, TRBJ2-4, MTMR14, FRS2, CPSF4L, RAB7A, ZNF786, CHKB-CPT1B, INTS1, THAP8, MEMO1, SOX9,
ETV4, FBF1, TOMM40L, PLXNB3, FAM174B, ELOF1, MYH7B, RFC4, YAF2, PIK3C2A, CCDC142, TRAJ11, COL5A1, ALCAM, SPG11, PHF12, PKP4, FN3KRP, DHX38, PRMT2IP, COL4A1, NPTN, PPME1, DCTN4, DDX43,
CHPT1, SLC16A10, RTL6, BAZ2B, QRSL1, PIGB, IGLV1-47, CCT8, SMIM10L2B, CCDC71L, TTC22, DAPP1, FBXL19, SCRN2, SMTN, PSME3, NDUFV1, SAMD11, PRR4, RRAGB, ITPKA, RPSA, DHRS12, MED30, SMC1A,
ESCO2, FAM161B, SERPINB5, RASSF3, GPN1, ANKRD46, ACTR5, DOCK2, EXOC2, IRX2-DT, NIPAL3, POLR1F, HEY2, DHDDS, RPL36, BUB3, DHFR2, HECTD2, TGOLN2, SDC4, PLEKHA3, CFAP68, PDIA5, ZFP64, MCUR1,
PCK1, EDC3, NCAPH2, PTPN22, KHSRP, MRPL52, PHACTR2, KIF5B, ADAM15, KCND1, PEAK1, ZC3H6, APEX2, USP18, ZNF780A, LHX3, S100A1, MRPL20, CCDC159, FNDC5, PLS1, AGO1, ZNF783, CRY1, ACP2,
CTDP1, ZFYVE9, ATXN2, NDUFB3, CST3, METTL4, HRH1, TSPOAP1, TICAM2, NFIA, CHMP6, CMTM4, RPN1, GIT1, FASTKD4, MAK16, TMEM222, SIL1, NPTX1, GPATCH8, STIM1, MRPS18C, TTF2, FOXL2, EDEM1,
SLC11A2, SMPDL3B, PPP1R2, RBM10, JMJD4, EMILIN2, QTRT1, POLR2D, PIAS1, USO1, NHERF2, GPR148, RWDD4, GAS2, DRC8, TRAF1, OSBPL5, GOLGB1, WTIP, CREBBP, NFE2L3, ABCB6, B4GALT2, GALE, GATA6,
SGO2, ABI2, SOCS6, TEX15, UBE2D2, JRK, ARB2A, ANGEL1, SEPTIN11, TUFM, FAAH2, DIP2A, ARFRP1, HERC3, FBN3, HPS3, IRF4, STRA6, PAFAH1B1, KEAP1, RPS4Y1, PRUNE2, FLYWCH2, CYBA, INKA1,
EPGN, MRPL37, ORMDL1, PMP22, DCAF12, MICAL2, S100A2, PCLAF, ZNF74, ZNF234, TMEM216, MTHFS, SCLY, MAD2L1, PVR, AARSD1, CGAS, UGCG, SND1, CELSR2, SLC60A1, HSP90B1, PLSCR1, INHBB, ADGRA3,
BMS1, ZNF395, C14orf132, RNF185, FAM53A, MFAP5, ANGPTL1, RALGDS, MFGE8, PCED1A, CCDC163, TSACC, RPS18, HOXA1, BCL2L13, RXFP4, ZNF382, ARID1A, HK2, CEP44, NECTIN2, METTL23, NEURL1B, GJA3, QTMAN,
SYNJ2BP-COX16, GRHPR, ADCY7, SAXO6, NHLRC2, WSB2, ITGB3BP, GOLT1B, FBXO31, GKAP1, CYS1, CLDN11, PRPF19, TMEM183A, SH2D4A, BRI3BP, KATNA1, NPR1, MSRB2, RAB30, TFAP2A, SMPD2, SNN, GSTM4, DYRK3,
TRAJ48, ILK, FBXO22, ELMOD3, NIF3L1, MIA2, KAZALD1, NDUFA6, TSPYL2, METTL8, OLFML3, PALB2, PCBP4, SNRPB2, GPR37, MAGI3, FREM1, TIFA, TXNL4B, CLYBL, ARFGEF3, VPS13A, RPS15, IGF2BP3, PSAT1,
ZNF830, RBM47, NAT1, FANCL, TNFSF14, BTBD9, UBE2O, STX10, ZFP1, MIPOL1, PLIN2, CDKN2AIP, STRAP, YAE1, ELMO1, WAS, POLR2C, PES1, UBXN6, WDR33, HPCA, SLC4A1AP, ZNF628, CITED4, FAM110C,
TMEM67, SASS6, RASA2, DGUOK, SLC25A14, TPM2, TLCD3B, ASTE1, NAA20, TFIP11, RPL31, ZNF107, ZNF682, ZSCAN29, TRAM1L1, RCN2, CDC34, YWHAZ, GLMP, CTDSP1, FAM241B, DECR2, ACSS3, INTS11, SYNJ1,
NAGK, CDYL, SPAG1, CFAP43, EXD2, ZNF17, UGDH, DHX57, PNN, AGK, AP1M1, AQP5, GPR132, GTF3C2, FAM89B, CEP170B, RINT1, USP43, CCM2, SPACA6, LRBA, FBXW7, SLC10A3, MEX3D, RBBP8,
DDX19B, MYOF, C15orf62, MRPL17, CALCOCO2, ADISSP, LMAN1, EID2B, RNH1, ATP5IF1, NCOA3, RAB11B, ACBD5, SF3B2, HOXC9, SLC43A2, SCO2, MICALL2, LY6G5C, PSMB9, PLXNA2, ZNF778, DAP3, MTPN, FIBCD1,
ZYG11B, PEMT, GPR176, WDR87, FOSB, NUCKS1, NIPSNAP3A, HEPH, MED11, ANKRD10, NEDD9, ZNF510, SLC25A32, RTN2, ARMC10, RHOA, DIO2, CARMIL1, PDZD9, BIRC6, SRGN, SLC19A1, SLC30A7, PPP2R3A, SIK2,
RORA, GOSR1, ZNF675, TMEM125, PPARA, TLX3, GPAT3, GLCE, FBXO15, RBM33, PLAAT3, FBXO9, SEC14L1, TAGLN2, GIGYF2, CGREF1, TCP10L, AUNIP, KIAA1191, POLR2J, SMYD5, SPTSSA, SCUBE3, SIK3, TFPT,
ZNF3, TGFBR1, ORC6, XYLT2, HDAC11, EIF3D, BRK1, SFRP1, RAB1B, ANKRD40, TNPO3, UBAP1L, LRRC61, ZNF487, BICD2, TFDP1, CREB3L1, DDX59, CCND3, NLK, GPS2, RADIL, SH3KBP1, KYNU, PARP6,
TCF3, MSL2, RPL29, THEM6, LMNB1, CCDC68, ELL2, SDCBP, TESK2, SERPINA6, SYNPO, MED24, MYEOV, COL12A1, KCNN3, INTS8, RBBP9, CREG2, CEP128, PIK3R3, SC5D, FZD7, MRPL14, C2orf15, BACH1,
CHRNB4, CDHR2, TMEM266, BTBD16, ZNF596, ERGIC1, SMLR1, PRPH, FADD, COPS2, ABCE1, SHISA2, MECP2, PNPT1, TNRC6C, SH3YL1, LANCL2, KATNAL1, CHORDC1, CD58, SNAP29, TRAPPC2, ZNF8, FKBP1A, CHD2,
NEURL3, DNAJA4, SLC35F3, VASH1, SMIM13, RNPS1, MEX3A, ZFR2, WFDC3, VPS26C, MYO1F, ING3, NDUFB5, EPRS1, FZD3, OSBPL6, SIRT3, RAMAC, PUM2, VRTN, HIP1, BCAS2, ZNF787, IRAK4, CCDC138,
H2AC14, TECPR2, CHCHD2, TFAP4, RHBG, ZNF506, ZNF333, OGFRL1, TTC39B, TGDS, CLN6, TRAJ54, MRPL45, NEU4, CD63, DOK6, PSEN2, TRAJ35, TMEM63A, TRIM33, CCDC30, FGD6, UVSSA, CLHC1, TEC,
WT1, SPSB2, MARK3, GLDN, OSCAR, PCDHGB6, LIG1, SPTBN1, ADNP2, ZNF511, BMP7, AP4M1, TSEN54, DLGAP4, EPPK1, BTN2A1, RGS1, SMIM14, ADARB2, LIG4, RMI2, AGA, TM4SF1, ORMDL2, FOXL1,
ANTKMT, TUBG1, PDK2, IKZF4, PRRG4, EBI3, VAMP7, HSDL1, ZNF331, HARS1, ZFAND4, SPIDR, SEC61A1, LAX1, ACAD9, CNOT1, PGM2L1, ANAPC7, SEMA4G, GDF15, GATAD2A, CDC6, LRP3, SGSM1, PAPPA,
ATF1, ZNF449, TIMELESS, TPI1, YBX2, PCBD2, SLC39A8, KLF2, POU2AF1, ZSCAN30, TTC23, ATG3, UTP20, TMEM50A, LIMD1, MTRF1, GIPC1, ALG8, MOCOS, BAZ2A, ZNF792, CACNA1A, RAB23, CNIH2, SHB,
SHMT2, APEH, MR1, BRAT1, PLK2, SACM1L, TSPAN13, ALDH6A1, ADNP, ZNF841, ADCK2, ANKRD50, MDH1B, HSD17B12, FNBP4, BATF, TSNAX, ZNF75A, AKAP8L, CHD6, HAS2, ALDH1L2, PMS2, STK38L, SLC35A5,
SYK, PIGF, ZNF713, GJB3, BTBD7, APOLD1, SKIC8, PARP4, RNF157, FNDC3B, KNOP1, PRR11, ITPRIP, STRN3, MOSPD2, BACE2, AMBRA1, NYAP1, CDK2AP1, EAPP, STARD3, ZKSCAN3, UFC1, DLL4, SLC25A11,
INSIG1, ALOXE3, ANKRD13B, TENT4A, TUBA4B, DLC1, TEX2, DTNBP1, PDE10A, CXCL2, RRM1, NEFM, FAM219B, PLCB4, BIRC2, TTR, TACC3, RAB37, PPT2, LTBR, PTER, FAM32A, STRIP2, ALDOC, GPX1,
HNRNPUL1, ARL6IP4, MTM1, C19orf12, NRL, DKK1, ZNF789, WNT5B, SLC25A39, LDOC1, CCDC25, PALM3, HDDC2, CRCP, ZFYVE27, USP37, COX4I1, PRXL2B, ZDHHC4, AP1S2, AMIGO3, TKFC, RBM12, DRC10, ACP6,
MKKS, SEC22A, SAMD12, UBL3, CAD, KICS2, TRBJ2-6, SAE1, CT83, SLC45A3, RTTN, FITM2, HOXA6, ZNHIT2, IFT74, RTL8C, ANKRD42, SENP5, MX2, BMP1, FBXW2, MYCN, GATAD2B, PLEKHH3, MTLN,
FARP2, FAM47E, RBBP5, FRMD3, PGBD3, PRRC2C, BTD, CCNB2, CYTH1, ANKRD13C-DT, DEGS1, IL6R, TRIM39, TBC1D32, KIF21A, PTPRA, ADPRHL1, RPL36A-HNRNPH2, GOLGA8A, TRMT11, MSH5, DUSP23, ZBTB35, SPECC1L, WDR5B,
CDC42BPB, NSMCE3, DHX29, HABP4, MED23, RNFT2, LGALS8, ERLEC1, ERMP1, FOSL2, MSLN, ZNRF3, TRAPPC5, C2, FAAH, CAPN1, YIPF2, HACL2, ARSK, CIPC, NCOA6, PTGES2, SEPTIN9, MADD, NIPA2,
IL1RAP, HHAT, CFLAR, COA6, ZNF770, SERPINH1, PARPBP, MET, PABIR2, TMEM80, ACAA2, PHLDA2, TBC1D13, SLC71A1, ILF2, C6orf120, MEN1, HOOK1, CERK, AFMID, NAA38, SEC61B, TRIM7, KDM8, HMX2,
SLF2, FAM234A, FXR1, DGKZ, UBXN7, NFYC, ARHGEF10L, IL20RB, SRC, MED18, ARHGAP17, FOXO4, ABLIM2, ZNF732, ZNF462, CDC23, JMJD1C, BORCS5, UPP1, SART1, ENTREP3, TNPO1, DPH7, VCP, SHLD2,
MRPL21, HSPB6, FIGN, CCNH, PLTP, SNX2, ELP1, ATP5MF, SPG7, SLC35B2, SP2, CCDC150, PDK4, TOR1AIP1, COLEC11, ZHX2, PITX3, MXD4, NOSIP, RNPEPL1, LAMTOR4, OTUD7B, PADI2, ITGB8, HSPA13,
PPARGC1A, CCNJ, ABHD4, TBC1D7, SFTA2, B3GAT3, CHMP4C, SLC6A12, ITGB7, SP9, NDUFAF4, DCBLD2, S100A4, PRRC1, GABARAP, IRF6, FAM199X, TMEM182, MED4, MINAR1, HSCB, RASD2, SRSF5, SPHK2, MPRIP,
NANP, FCF1, ING2, CDCA7, UBE3D, DIPK2A, POLR3F, S100A11, PPFIBP2, OGDH, NOL11, PLA2G15, MACROH2A1, RAB29, MARCHF4, TYMP, CD37, PKD1, ARL10, TBC1D2, RPL37, WDR12, DHX16, TUBB4A, FGFR4,
PHYKPL, CBX5, RABGAP1, FER, SLC6A8, CCT3, ZNF664, ZNF771, SPTSSB, INO80D, FAM156A, PIBF1, CTHRC1, ANKH, GLIPR1L2, IMMP2L, ANKRD12, TMUB2, ARL4D, HES6, MRPL11, SHBG, CCNY, GBA1, BANF1,
CCAR1, NECTIN4, TMEM248, DENND5A, RASSF1, ZNF112, EIF3L, MSANTD3, KLF1, MORC2, SCO1, SLC6A7, C2orf76, TBX18, ZDHHC2, FKBP10, PPA1, GSKIP, CFAP20DC, EBP, CCDC18, PPP1R3B, LRP2BP, CALHM2, ZBED8L,
TOP3A, NCDN, LRRC1, MAPK10, TMEM181, XPO5, GLYCTK, UQCRB, BAK1, TRAJ53, MED29, MTA1, PHF11, MYO1B, PAICS, ZNF823, ANPEP, RPL12, CFAP251, SULT1A1, BRMS1, FASTKD3, HNRNPF, MED20, VGF,
BST2, TIGD1, NFKB2, AP2B1, VPS51, ITCH, RAB2A, IL17RB, RAI14, ACADSB, PTBP1, CEBPB, CCDC116, POLR2H, MITF, AP3M2, ZFAND2B, C1GALT1C1L, DNAJB9, DENND4A, PNISR, KDM1A, SPDYC, CPSF1, P2RY2,
ADAT2, ELL3, SNX7, STARD6, CCNQ, OAS2, CD79A, C15orf61, PLXND1, SYCE2, GTF2A2, MRS2, SPATA2L, NPHP3, SCMH1, ADAM29, SHPK, EIF3M, ZNF875, GNE, TIGD7, TMBIM6, UBE2K, SS18, ILF3,
EIF4A2, INTS6L, ZSCAN16, MAP3K5, SPOP, CENPH, CCND1, SLC67A2, SLC7A1, PAPSS1, DNAJC7, AARS1, SLC60A2, PLAC8, PCED1B, ZNF260, HEMK1, NUF2, ATXN2L, RTEL1-TNFRSF6B, ATP13A4, RBL1, CLN3, CTSO, FAM133B,
HMGN1, RAPGEF6, HGH1, DAZAP2, TAF11, RRP1, RNF114, RAB3IP, MYO5B, EFHB, TSTD1, OTULINL, ZNF419, NACC1, MED15, NRBP2, BIRC7, CNGA1, RIPOR1, CASP8, CIAO2B, PIEZO1, NKX6-1, FBL, RIF1,
FBXO21, IQCN, RRN3, CTDSPL2, ACTR3, PEPD, CAPS2, CSAD, TGFBI, APOL2, MRPS22, ARMC2, CRYBG1, AASS, NAA16, LZTS3, DNASE1, SEL1L3, HBE1, SLC25A24, PLPP5, PSTPIP2, EXOSC2, CD101, RHBDD2

Transcription factor: GTF2F1 (general transcription factor IIF subunit 1)
